# Lorecivivint

Organism: Homo sapiens
Source: Probes & Drugs

Targets (8):
- CLK1 (CDC like kinase 1): biochemical pActivity 7.43; cellular pActivity 6.43
- CLK2 (CDC like kinase 2): inhibitor; biochemical pActivity 8.24; cellular pActivity 7.87
- CLK3 (CDC like kinase 3): biochemical pActivity 7.3; cellular pActivity 7.12
- CLK4 (CDC like kinase 4): biochemical pActivity 7.68; cellular pActivity 6.62
- DYRK1A (dual specificity tyrosine phosphorylation regulated kinase 1A): inhibitor; biochemical pActivity 7.57; cellular pActivity 7.32; drug target
- DYRK1B (dual specificity tyrosine phosphorylation regulated kinase 1B): cellular pActivity 7.03
- DYRK2 (dual specificity tyrosine phosphorylation regulated kinase 2): cellular pActivity 5.22
- GSK3B (glycogen synthase kinase 3 beta): biochemical pActivity 6.81; cellular pActivity 6.19
